Organism: Rattus norvegicus
Source: MSigDB C2, Enrichment Map gene sets
Note: members projected from human orthologs

Genes (14):
Gnal, Rps6ka5, Lpar4, Adcy3, Creb1, Adcy6, Adcy5, Prkaca, Prkce, Adcy1, Adcy2, Adcy7, Adcy4, Adcy8

Pathway: PID_LPA4_PATHWAY
